Disease: cerebral atherosclerosis
Species: Caenorhabditis elegans
Database: Alliance of Genome Resources disease annotations
Description: An atherosclerosis of the cerebral vasculature.
Identifier: DOID:12720
Synonyms: cerebral atheroscleroses
Parent terms: is a atherosclerosis
Evidence codes: IEA electronic annotation

Associated genes (1):
- unc-73 (CRAL-TRIO domain-containing protein;DH domain-containing protein;Rho guanine nucleotide exchange factor 26;Triple functional domain protein): implicated via orthology, IEA based on KALRN (Hsa)
